Organism: Sus scrofa
Source: miEAA, miRBase Seed family mature

microRNAs (1):
ssc-miR-493-3p

microRNA set: GAAGGUC
